Gene list: SNU719 STOMACH TenPx29
Species: Homo sapiens
Database: Enrichr library CCLE Proteomics 2020
Set type: proteins with high abundance in a cell line or tissue by mass spectrometry
Resource: https://portals.broadinstitute.org/ccle

Genes (581):
OVOL2, ZNF787, SIPA1L3, FIGNL1, PTER, YAP1, SHANK1, MYH14, NR2F2, CTNNBIP1, MLX, TTPAL, ZMAT5, DCTD, DNAJA2, TMEM62, AP1S1, S100A6, UBALD1, RADX, EPHB4, MRPS18C, BCAR1, CTNND2, HNF1A,
TMEM135, ATP1A3, CHCHD1, MMP11, MARVELD2, TMEM160, BUD31, PLA2G12A, EFHC1, EPCAM, STX1B, MTIF3, MAFF, CD9, CYP2S1, CEBPE, SIRT1, ZNF524, KALRN, ARL5B, DNAJB11, TAF15, TOMM5, YKT6, IL2RG,
PDPK1, TMC5, AGR2, CALCOCO2, CEMIP, CALML4, EWSR1, SRSF10, FRMPD1, TRA2A, RAB6A, LILRB4, ZNF410, ZUP1, GPX2, USP42, CCDC126, CXADR, CASP6, SLC22A17, CLYBL, SFN, LAD1, TOM1L1, MCFD2,
ALDH3A1, ATP12A, RBX1, FAT1, BLZF1, GOLM1, SHROOM3, TINAGL1, DCTN6, CD2BP2, ZCCHC8, ANXA13, BBC3, FAM133B, EPB41L4B, ZNF207, VIL1, FERMT1, MBNL2, ABHD17C, ZNF703, LGR4, QNG1, EEPD1, ZNHIT1,
GATA6, ATP5IF1, LRCH1, RFFL, TCF20, MMP1, FGFRL1, SERPINB1, USP27X, OCLN, RBM42, SMPDL3B, EPN1, FOSL2, DRAP1, DCUN1D3, ZDHHC8, EPHX2, UCHL3, KIAA1143, GCAT, NINL, SDCBP2, POMP, PSMC1,
GOLGA8H, ZNF668, CES2, MPHOSPH6, AMOT, CEBPB, CHMP4B, EPHA1, GSK3A, PI3, CDC42, PPM1L, SZRD1, CACFD1, USH1C, COG3, HSPH1, KCMF1, STRADA, AFMID, SEL1L, ABLIM1, GPHN, MTHFD2, CHDH,
GNPNAT1, PHC2, MYO1A, OLAH, PAK1, PDZD11, ADAM22, ATP8B1, MRPL32, ZNF670, CRACR2B, PARD6G, TOLLIP, SLC26A6, PRKRIP1, NAA38, CHMP4C, MPZL1, CDK5RAP3, UFM1, HLCS, AK1, SACK1B, ZNF8, C6orf132,
SRC, NFIL3, MAP2K3, BCL10, NCR3LG1, NUBPL, PLP2, DNAJA1, SEMA4B, KAT8, LLGL2, UNC119B, LGALS4, RAB20, ATAD3C, CDCP1, ASPSCR1, PGAP4, EXOC8, CRACDL, GTF2B, OSER1, NTM, INSR, TRHDE,
YAE1, KRT8, MSRB2, BCL2L15, SUSD6, IRF6, EXPH5, EPHB3, VPS26A, CYTL1, EPHA7, CYP4F22, RP9, SLC2A8, WASF2, DNAJB1, MDK, SRSF2, CDC42EP2, SLC2A2, SPRR3, PTPN3, TSPYL1, TIMM10B, CD34,
TXN, PCBD1, GPD1, CHCHD6, ZNF408, AJUBA, KLF5, H1-0, SMPD3, SPINK5, MLLT6, GALNT16, TMEM163, ZC3H4, MYO15B, FAM32A, SOX9, C1orf53, GASK1B, HNRNPAB, SERPINB5, RIPK3, RAB6C, APEH, VPS4B,
PLCL1, YBEY, SUCLA2, PPP1R11, MGAT5, ZMAT3, STAMBP, R3HDM4, GALC, TSTD1, ARGLU1, CEP170B, CD96, NCBP3, USP43, SPRR2D, STN1, KRCC1, CDC42EP4, STAM, GRTP1, DUSP6, C2orf72, MEP1A, ZC3H12A,
ADAP1, DDI2, SIRT6, TSPYL2, LCK, ERH, ATF3, LSR, HEBP2, KHK, LRIG1, GPATCH2L, DISP1, CREB1, ATF1, CEACAM1, EML4, UFL1, TANK, ACE, SCOC, PPP1R1A, TEP1, CTAGE15, KIAA1217,
TMEM238, SPTAN1, JAG2, BAIAP2L1, DDAH1, HSD11B2, HSD17B2, CDKN2B, LYPLA2, ZBTB7B, RAB25, ZNF562, SHB, SH2D3A, SPATA20, CCDC9, ZNF91, PPP1R12C, SOX3, INPP1, C9orf85, TMC7, E2F4, CEBPG, AGFG2,
ACOX1, GPATCH1, CD46, AZGP1, SUCLG1, SRSF1, DDC, ALDH4A1, FBXL15, LTBP1, POR, RPL31, SH3D19, ZFP36, JOSD1, THAP1, NHSL3, MIA3, ARK2N, ASL, APLF, SERPING1, HNRNPU, PLA2G7, ECM1,
AP1M2, TRIM28, THUMPD1, AKAP1, PRKD2, SLAIN2, DOCK6, LMO7, PYM1, FUNDC1, MFHAS1, ETHE1, ANKRD22, IL32, ABLIM2, DGKB, ACTBL2, GGCT, FRK, ADSS1, NEK3, HBG2, STARD10, LGALS3, GOT1,
GTF2F1, C2orf68, ITGA6, IFNAR2, LTO1, CMC2, TES, ORMDL3, PRSS3, CDK18, NGEF, MARCKSL1, MIA2, SRXN1, MRPS31, TNFRSF10D, FRMPD3, VASP, ZDHHC5, ARPC1A, FOS, ACOT11, EHBP1, ACSL5, NUB1,
ERN1, EPHA6, ATP1A1, BSCL2, COX6C, TAF1B, CXCL5, ATP1A4, EIF5A2, PKP4, TSLIG3C, ZNF830, CDC50B, MARCKS, NHERF1, PRKAB2, IST1, RAPH1, PLS1, ATP10D, CIAPIN1, SRSF8, ZSCAN18, KRT17, VTI1A,
ABO, PLEK2, PTGR2, ARHGEF16, CDK7, IAH1, ERO1A, DCP1B, TPM4, HSPA5, KGD4, HCAR2, GSTZ1, FKTN, DACH2, ZNF536, SEPSECS, ADRM1, TMCC1, UBXN2A, SLC35A3, FBXO9, SLC9A1, MAP7, PRR15,
SEPHS2, MSL2, KDF1, LIMA1, SOX4, TNK2, SACK1H, MAPK13, SNRPG, FOSB, KRTCAP3, COX19, NPRL3, VRK2, CASC3, SIAH2, TJAP1, TSSC4, RBM33, ATP1A2, RDH16, CTAGE1, PPP1R2, CCDC15, MANF,
ZNRF1, LDLRAD3, MRPL35, RBCK1, DCC, UFD1, SLITRK6, XBP1, AGPAT2, STK24, KLC4, FABP6, URGCP, TAF12, SERAC1, ZBTB7A, LCOR, MAP1LC3B2, MOCOS, MED19, CASP8AP2, MUC13, RETSAT, GNG5, SPR,
AKAP7, DHRS11, MTAP, PCDH1, CIC, YBX2, TMC4, SULT1C2, POF1B, TSC22D1, SEMA4A, SPTBN1, RALB, AACS, ZNF503, GBA2, TPK1, ARRDC1, RAB11FIP3, ENTPD6, VEGFA, HNF4A, RBBP9, RALA, MAP3K3,
CANT1, ZSCAN31, ABCC2, CBX3, CRYBG2, SUSD2, ZNF460, AGMAT, VCF1, GDF15, FAS, GFPT1, MDH2, FCF1, GTPBP10, NAXD, DFFB, ZNF282, ZNF692, ZC3H18, AIFM2, TUFT1, GAGE3, CHMP4A, MGAM,
TSPAN15, H2AC4, SYNE2, GPA33, JAG1, IFI44L, CDC42SE2, CAST, MST1R, C6orf141, NOSIP, TACC2, GLYCTK, C5, POLR1D, CLDN2, TSLIG2, GIPC1, HERPUD2, HSD3B7, ATP1B1, GMDS, RAB11FIP4, SACK1F, CIB1,
PRAG1, MYO1D, SERPINB8, SNW1, TMC6, LGALSL
